Organism: Homo sapiens
Source: Alliance of Genome Resources disease annotations
Evidence codes: IAGP association of genotype and phenotype

Associated genes (1):
- POLR3B (RNA polymerase III subunit B): implicated, IAGP

Disease: hypomyelinating leukodystrophy 8
A hypomyelinating leukodystrophy characterized by autosomal recessive inheritance of early childhood onset of cerebellar ataxia, mild intellectual disabilities associated with diffuse hypomyelination and variable development of oligodontia and/or hypogonadotropic hypogonadism that has material basis in compound heterozygous mutation in the POLR3B gene on chromosome 12q23.
Identifier: DOID:0060797
Synonyms: 4H leukodystrophy 2; cerebellar hypoplasia with endosteal sclerosis; endosteal sclerosis-cerebellar hypoplasia syndrome; HLD8; hypomyelinating leukodystrophy 8 with or without oligodontia and-or hypogonadotropic hypogonadism
Parent terms: is a autosomal recessive disease; is a cerebellar ataxia; is a hypomyelinating leukodystrophy; is a osteosclerosis; is a Neurodevelopmental Disorders
